Organism: Xenopus tropicalis
Source: Gene Ontology annotations
Aspect: molecular function
Evidence codes: IBA biological aspect of ancestor

Genes annotated directly: enables, IBA (9):
fgfr1, fgfr2, fgfr3, fgfr4, fgfrl1, fibp, glg1, gpc1, kl

GO term: fibroblast growth factor binding
Binding to a fibroblast growth factor.
Identifier: GO:0017134
Synonyms: FGF binding
Parent terms: is a growth factor binding
